Organism: Homo sapiens
Source: GeneSigDB
Tissue: Skin
Study organism: Human
Platform: Agilent_Human1_cDNA
Source paper: PMID 15150126, Table21

Genes (4):
- DDB2 (damage specific DNA binding protein 2)
- LGALS1 (galectin 1)
- NMT2 (N-myristoyltransferase 2)
- PSPC1 (paraspeckle component 1)

Signature: Skin_Xu04_6genes
Table 2 Results from two sample t tests  by cell types
